GO term: liver regeneration
Species: Danio rerio
Database: Gene Ontology annotations
Description: The regrowth of lost or destroyed liver.
Identifier: GO:0097421
Parent terms: is a liver development; is a animal organ regeneration
Aspect: biological process
Evidence codes: IMP mutant phenotype

Genes annotated directly (3):
- ddx20 (DEAD-box helicase 20): acts upstream of or within, IMP PMID:32218991
- hdac1 (histone deacetylase 1): acts upstream of or within, IMP PMID:30267710
- telo2 (TEL2, telomere maintenance 2, homolog (S. cerevisiae)): acts upstream of or within, IMP PMID:35385752
